Organism: Arabidopsis thaliana
Source: AGRIS AtRegNet

Confirmed direct targets, activated, PMID 10834834 (2):
AGL20 FT

Unconfirmed direct targets, activated, PMID 10834834 (2):
P5CS2, ACS10

Unconfirmed direct targets, activated, PMID 15951566 (1):
TSF

Transcription factor: CO (AT5G15840)
